Set: XRCC5
Species: Homo sapiens
Database: Harmonizome dataset NURSA Protein-Protein Interactions
Description: X-ray repair complementing defective repair in Chinese hamster cells 5 (double-strand-break rejoining). The protein encoded by this gene is the 80-kilodalton subunit of the Ku heterodimer protein which is also known as ATP-dependant DNA helicase II or DNA repair protein XRCC5. Ku is the DNA-binding component of the DNA-dependent protein kinase, and it functions together with the DNA ligase IV-XRCC4 complex in the repair of DNA double-strand break by non-homologous end joining and the completion of V(D)J recombination events. This gene functionally complements Chinese hamster xrs-6, a mutant defective in DNA double-strand break repair and in ability to undergo V(D)J recombination. A rare microsatellite polymorphism in this gene is associated with cancer in patients of varying radiosensitivity. [provided by RefSeq, Jul 2008] (NCBI Entrez Gene Database, 7520)
Link: http://www.ncbi.nlm.nih.gov/gene/7520
Set type: interacting protein
Association: protein-protein associations by co-occurrence of proteins in complexes recovered using IP-MS
Measurement: protein complex by immuno-precipitation followed by mass spectrometry

Genes (1):
- XRCC6 (X-ray repair cross complementing 6)
